Organism: Homo sapiens
Source: miEAA, miRTarBase mature

microRNAs (7):
hsa-miR-181a-5p, hsa-miR-181b-5p, hsa-miR-181c-5p, hsa-miR-181d-5p, hsa-miR-19a-3p, hsa-miR-19b-3p, hsa-miR-374a-5p

microRNA set: EPS15
